Botulism
Homo sapiens, Enrichr library Rare Diseases AutoRIF ARCHS4 Predictions

Set type: genes associated with a disease
Resource: https://amp.pharm.mssm.edu/geneshot/

Genes (200):
ABCA2, ABR, ACSM5, ADAM11, ADH1A, AGAP2, AGT, AGXT, AIFM3, AK5, ALDH4A1, AMBP, ANG, ANGPTL3, APOA5, APOC1, APOC3, APOC4-APOC2, APOH, ARG1, ARHGEF11, ARL8A, ASGR2, ASPNAT, ATP1A3,
ATP2B2, ATRN, ATXN7L3, BCL2L2, BRSK1, C1orf115, C2, C3P1, C4A, C4BPA, C5, C8A, C8B, C9, CADM3, CALM3, CAMK2A, CAMKK2, CAMTA2, CEND1, CFB, CFHR2, CFHR5, CHN1, CLPTM1,
CLSTN3, CPB2, CPLX1, CPLX2, CYP2C8, CYP2C9, CYP2E1, CYP4A11, DGKZ, DLG4, DNAJB2, DNM1, DPYS, EPHX1, F11, F2, FAIM2, FAM163B, FBXL16, FGA, FGB, FGG, FGL1, FTCD, GABARAPL1,
GABRD, GAS7, GDI1, GJB1, GLUD1, GRIN1, GRINA, HAO1, HCN2, HGD, HPCA, HPCAL4, HPN, HPR, HPX, HSD17B6, IDS, IGSF8, IQSEC1, ITIH1, ITIH3, ITIH4, ITPK1, KCNC3, KCNH3,
KCNJ4, KCNJ9, KCNS1, KIAA0513, KIF5A, KNG1, LGI3, LYNX1, MAOB, MAP1A, MAP3K10, MAPRE3, MAT1A, MBL2, MINK1, MST1, MTND4P20, MTSS2, MTURN, NAPA, NCDN, NCS1, NDRG2, NGEF, NRGN,
NUCB1, OGDHL, ORM1, ORM2, PACSIN1, PAH, PC, PDZD4, PHYHIP, PI4KA, PIP5K1C, PLEKHM2, PLG, PNMA8B, POR, PPP2R2C, PPP3R1, PRKAR1B, PRKCZ, PRNP, PROC, PRODH2, PSD, RAP1GAP, RP5-1187M17.10,
RP5-966M1.6, RPH3A, SAA4, SCN1B, SEC16B, SEPTIN5, SERPINA1, SERPINA4, SERPINC1, SERPIND1, SERPINF2, SIRPA, SLC12A5, SLC17A7, SLC22A1, SLC22A7, SLC25A18, SLC25A23, SLC2A2, SLC38A3, SLC66A2, SLC6A17, SLC8A2, SLCO1B1, SNAP25,
SNCB, SNPH, SPRYD3, SPTBN4, STX1B, STXBP1, SYN1, SYN2, SYNGR1, SYP, TEF, TF, TMEM151B, TMEM63B, TOLLIP, TP53INP2, TPPP, TUBB4A, UGT1A4, UGT2B10, UGT2B7, VSNL1, VTN, WBP2, YWHAH
